GO term: zinc efflux transmembrane transporter activity
Species: Drosophila melanogaster
Database: Gene Ontology annotations
Description: Enables the transfer of a zinc ion or zinc ions from the inside of the cell to the outside of the cell across a membrane.
Identifier: GO:0022883
Synonyms: zinc efflux permease activity
Parent terms: is a zinc ion transmembrane transporter activity; is a monoatomic cation efflux transmembrane transporter activity
Aspect: molecular function
Evidence codes: IDA direct assay; IGI genetic interaction

Genes annotated directly (3):
- ZnT63C (Zinc transporter 63C): enables, IGI with Zip71B PMID:28196538; IGI with foi PMID:37069617
- ZnT77C (Zinc transporter 77C): enables, IDA PMID:24063361
- ZnT35C (Zinc transporter 35C): enables, IGI with Zip71B PMID:28196538
